Organism: Saccharomyces cerevisiae S288C
Source: Gene Ontology annotations
Aspect: molecular function
Evidence codes: EXP inferred from experiment; IBA biological aspect of ancestor; IDA direct assay; IEA electronic annotation

Genes annotated directly (2):
- ARG82 (inositol polyphosphate multikinase): enables, IDA PMID:10574768; EXP PMID:10683435; IDA PMID:10720331; IBA; 1 more
- KCS1 (inositol polyphosphate kinase KCS1): enables, IBA

GO term: inositol-1,4,5,6-tetrakisphosphate 3-kinase activity
Catalysis of the reaction: 1D-myo-inositol 1,4,5,6-tetrakisphosphate + ATP = 1D-myo-inositol 1,3,4,5,6-pentakisphosphate + ADP + H+.
Identifier: GO:0000824
Synonyms: inositol 1,4,5,6-tetrakisphosphate 3-kinase activity
Parent terms: is a inositol tetrakisphosphate kinase activity
